Disease: 3-methylglutaconic aciduria type 5
Species: Homo sapiens
Database: GenCC gene-disease validity submissions
Identifier: MONDO:0012435

Genes (1):
- DNAJC19 (DnaJ heat shock protein family (Hsp40) member C19): definitive (autosomal recessive, ClinGen) PMID:14517234 PMID:16055927; strong (autosomal recessive, Labcorp Genetics (formerly Invitae)) PMID:16055927 PMID:22797137; supportive (autosomal recessive, Orphanet) PMID:16055927; strong (autosomal recessive, PanelApp Australia) PMID:16055927 PMID:17244376
